microRNA set: GRP78
Species: Homo sapiens
Database: miEAA, NPInter mature

microRNAs (3):
hsa-miR-199a-5p, hsa-miR-34b-3p, hsa-miR-495-3p
